Factor: Elk3 (ETS transcription factor ELK3)
Species: Mus musculus
Database: ChIP-Atlas target genes
Method: ChIP-seq peaks within 5 kb of the transcription start site, averaged over public experiments; at most 1,000 genes are listed

Genes ranked by mean peak score (36):
Sspn, Kpna1, Vmn2r102, Cldn34d, Il31ra, Oasl1, Brox, Aida, Tcstv3, Dchs2, Gm10710, Znhit1, Plod3, Ankar, Tmem125, Crebzf, Asmt, Dcaf5, Cbr3, Hrh2, Zfp263, Csf2ra, Ifna13, Fnbp1, Zfp598,
Cdrt4, Stap2, Mpnd, Zfp143, Abhd6, Rps29, Mcm10, Cdca8, Airim, Sp2, Trim50
